Organism: Homo sapiens
Source: miEAA, miRTarBase mature

microRNAs (63):
hsa-miR-4426, hsa-miR-6512-3p, hsa-miR-612, hsa-miR-1285-3p, hsa-miR-4662b, hsa-miR-873-5p, hsa-miR-4649-3p, hsa-miR-6089, hsa-miR-766-3p, hsa-miR-486-3p, hsa-miR-25-3p, hsa-miR-3675-5p, hsa-miR-6720-5p, hsa-miR-6860, hsa-miR-5189-5p, hsa-miR-455-3p, hsa-miR-6499-3p, hsa-miR-18a-5p, hsa-miR-331-3p, hsa-miR-34a-5p, hsa-miR-4477b, hsa-miR-3200-3p, hsa-miR-3200-5p, hsa-miR-4722-5p, hsa-miR-6872-3p,
hsa-miR-301a-3p, hsa-miR-943, hsa-let-7g-3p, hsa-miR-32-5p, hsa-miR-939-3p, hsa-miR-4647, hsa-miR-92a-3p, hsa-miR-552-3p, hsa-miR-1-3p, hsa-miR-7703, hsa-miR-508-5p, hsa-miR-4758-3p, hsa-miR-196a-3p, hsa-miR-7856-5p, hsa-miR-4771, hsa-miR-363-3p, hsa-miR-500a-3p, hsa-miR-874-5p, hsa-let-7a-2-3p, hsa-miR-4463, hsa-miR-6516-5p, hsa-miR-367-3p, hsa-miR-26b-5p, hsa-miR-18b-5p, hsa-miR-1286,
hsa-miR-505-5p, hsa-miR-6807-5p, hsa-miR-4699-5p, hsa-miR-4494, hsa-miR-767-5p, hsa-miR-4735-3p, hsa-miR-4793-3p, hsa-miR-5008-5p, hsa-miR-186-5p, hsa-miR-3187-5p, hsa-miR-92b-3p, hsa-miR-7162-3p, hsa-miR-661

microRNA set: CAD
